Set: PMC3128635__F1
Species: Homo sapiens
Database: Harmonizome dataset PFOCR Pathway Figure Associations 2023
Description: RAS signaling to the PI3K pathway (Pathway Figure Optical Character Recognition, )
Study: PMC3128635
Link: https://pfocr.wikipathways.org/figures/PMC3128635__F1.html
Set type: pathway

Genes (8):
BAD, GRB2, IRS1, MTOR, PDK1, PTEN, RICTOR, TSC2
